positive regulation of telomerase catalytic core complex assembly
Gallus gallus, Gene Ontology annotations

Any process that activates or increases the frequency, rate or extent of telomerase catalytic core complex assembly.

Identifier: GO:1904884
Synonyms: positive regulation of telomerase catalytic core complex formation; up regulation of telomerase catalytic core complex assembly; up regulation of telomerase catalytic core complex formation; up-regulation of telomerase catalytic core complex assembly; up-regulation of telomerase catalytic core complex formation; upregulation of telomerase catalytic core complex assembly
Parent terms: is a positive regulation of protein-containing complex assembly; is a regulation of telomerase catalytic core complex assembly
Regulates: positively regulates telomerase catalytic core complex assembly
Aspect: biological process
Evidence codes: IEA electronic annotation

Genes annotated directly (2):
- ATR (ATR serine/threonine kinase): involved in, IEA
- ATM (ATM serine/threonine kinase): involved in, IEA
